# dual VEGFR/PARP inhibitor 14b

Organism: Homo sapiens
Source: Probes & Drugs

Targets (9):
- PARP2 (poly(ADP-ribose) polymerase 2): biochemical pActivity 7.11
- KDR (kinase insert domain receptor): inhibitor; biochemical pActivity 6.72
- STK16 (serine/threonine kinase 16): biochemical pActivity 6.83
- PARP1 (poly(ADP-ribose) polymerase 1): inhibitor; biochemical pActivity 7.22
- CSF1R (colony stimulating factor 1 receptor): biochemical pActivity 6.52
- FLT4 (fms related receptor tyrosine kinase 4): biochemical pActivity 6.3
- MAP3K11 (mitogen-activated protein kinase kinase kinase 11): biochemical pActivity 6.46
- FLT1 (fms related receptor tyrosine kinase 1): biochemical pActivity 6.78
- TAOK2 (TAO kinase 2): biochemical pActivity 6.16
